Organism: Canis lupus familiaris
Source: Gene Ontology annotations
Aspect: molecular function
Evidence codes: IBA biological aspect of ancestor; IEA electronic annotation; ISS sequence or structural similarity

Genes annotated directly (3):
- A0A8I3ML02: enables, IEA
- PKLR: enables, IEA; ISS; IBA
- PKM: enables, IEA; IBA

GO term: pyruvate kinase activity
Catalysis of the reaction: ADP + H+ + phosphoenolpyruvate = ATP + pyruvate.
Identifier: GO:0004743
Parent terms: is a phosphotransferase activity, alcohol group as acceptor
